Disease: primary ovarian insufficiency 15
Species: Rattus norvegicus
Database: Alliance of Genome Resources disease annotations
Description: A primary ovarian insufficiency that is characterized by onset of oligomenorrhea in the third decade of life, with small ovaries, reduced number of follicles, and elevated gonadotropic hormones and that has material basis in homozygous mutation in the FANCM gene on chromosome 14q21.
Identifier: DOID:0080872
Synonyms: POF15; premature ovarian failure 15
Parent terms: is a autosomal recessive disease; is a primary ovarian insufficiency
Evidence codes: IEA electronic annotation

Associated genes (1):
- Fancm (FA complementation group M): implicated via orthology, IEA based on FANCM (Hsa)
